# regulation of osteoclast differentiation

Organism: Danio rerio
Source: ZFIN single-gene phenotypes, by affected structure or process
Aspect: biological process

Any process that modulates the frequency, rate or extent of osteoclast differentiation.

Genes whose perturbation gives this phenotype (1):
- bmp6 (bone morphogenetic protein 6): (decreased process quality) bmp6<hj2/hj2> ZDB-PUB-220602-13; (decreased process quality) bmp6<hj1/hj1> ZDB-PUB-220602-13

Identifier: GO:0045670
Parent terms: is a regulation of myeloid leukocyte differentiation
Regulates: regulates osteoclast differentiation
